# GOCC_NUCLEOTIDE_EXCISION_REPAIR_COMPLEX

Organism: Homo sapiens
Source: MSigDB 2026.2.Hs, GO cellular component

nucleotide-excision repair complex

Members (16):
BIVM, CETN2, CUL4A, DDB1, ERCC1, ERCC3, ERCC4, ERCC5, ERCC8, POLD1, RAD23B, RBX1, SLX4, XPA, XPC, XRCC1

Exact source: GO:0000109
